Transcription factor: ZNF594 (zinc finger protein 594)
Species: Homo sapiens
Database: ChEA3 tissue library, other lower GI
Content: genes co-expressed with the factor in samples of this tissue

Co-expressed genes (300):
MATR3, ZNF638, LRP6, ATF7IP, PCM1, MIB1, ZNF644, PPIP5K2, ZMYM2, RIF1, HACE1, ZNF678, SP3, BRWD1, USP37, ZNF84, MON2, DZIP3, PTPN4, CHML, UBE3A, ZNF484, PTBP2, ZNF207, ZNF148,
HECTD1, ZBTB37, TRIM33, ZNF254, XPO4, TOGARAM1, RP11-536C10.3, NHLRC2, PCNX4, SENP6, ZNF510, PUS7L, TOP2B, SMAD5, AQR, SMAD4, CHD1, ATM, ZC3H11A, ZNF780B, ZNF81, MED13, NCBP1, TUT4, TET2,
INPP5F, TAS2R64P, ZBTB44, ALG10B, AKAP11, ZNF736, CPSF6, SMARCAD1, ZZZ3, CAND1, SNX13, ZNF451, PHF20L1, SESN3, HECTD2, ATRX, STAG1, PTAR1, SPRED1, PDE7A, RBM12B, KANSL1L, PDS5A, TRIM23, DMTF1,
ZNF441, PRDM5, EPC2, CASD1, RBM26, SF3B1, FBXL4, ARID2, ZNF354C, TPR, TMEM106B, ICE2, ATF2, RBM12, ZNF286A, TAS2R15P, ZNF780A, XPO1, CCDC14, MSH6, RANBP2, ZFP62, PIAS2, RASA1, RC3H1,
RICTOR, PHC3, PHIP, CLOCK, MGA, TBL1XR1, QSER1, UBR3, GPBP1, CCDC88A, CLASP2, LATS1, ZNF280D, MAP3K1, RLIM, N4BP2L2, SP4, MARCHF7, ZNF12, CDH12P2, CEP85L, MED23, DYNC2H1, TOPBP1, TAS2R31,
ATAD2B, BRAF, ZYG11B, SCAF11, SMC6, DCP2, LTN1, BRWD3, PYGO1, BCLAF1, ZNF709, RTTN, KLHL7, ASB4, PEG3, ZNF17, MKLN1, VPS54, LNPEP, GGNBP1, FUBP1, ZFX, AC073052.1, INTS6L, PIK3C3,
MLH3, ANGEL2, ACVR2B, TASOR, TAS2R19, SKIC3, RNF138, JMJD1C, DYRK1A, ZBTB41, TIA1, ZFYVE16, SMCHD1, LECT2, DIS3, UGGT2, TENT2, AC000367.1, IPO11, TPP2, FANCM, UBA6, G2E3, RFX3, ZFYVE9,
CPLANE1, POU2F1, STAG2, TTC3, RUFY2, TAS2R14, DICER1, USP45, ZNF300, N4BP2, ATR, SCFD1, NLGN1, ZNF37A, USP34, UBR1, DDX17, HAUS6, ZNF227, SPAG9, DDHD1, PRKD3, ATP7A, FER, RCBTB2,
NKTR, KNTC1, CH17-64J14.4, SUV39H2, OR11A1, ADAM22, ZNF37BP, ZSCAN30, MRPS30, ZNF43, RP11-749H20.3, TECRL, REST, NSD3, AP000866.1, ABI2, WDR36, TAS2R30, TMEM168, MRE11, SMARCA5, ZNF518B, ZNF627, MAP4K3, TCF4,
ZNF782, GTF3C3, MAP3K7, ZNF480, G3BP1, RBAK, NUP58, PPM1D, KATNAL1, RALGAPA1, RLF, CEP120, ZDHHC21, HNRNPLL, NUP160, ZNF45, TRIP11, CAPN7, RO60, SOS1, ZGRF1, ZPBP2, KLHL11, ZNF711, ZMYM4,
ZNF33A, ZMYM1, ACAP2, NAA25, MPHOSPH9, ZNF184, NOVA1, BMPR1A, GPR180, RGPD6, EFCAB7, ZNF721, YTHDC2, CRYZP1, PIK3C2A, NUDT13, TASOR2, POLA1, OXR1, SLC39A10, FNTA, DNA2, ZBTB11, RNF169, CLK4,
ZBED6, TEX35, HTRA4, RBBP9, WDR3, GEN1, TCF12, HCFC2, AC092881.1, CAPS2, ZDHHC17, CEP95, RASA2, PLEKHA8, RFTN2, NF1, DHX15, WDR41, FLRT2, ZC3H11D, FRS2, NPAT, GPR137C, AEBP2, USP33
